positive regulation of receptor-mediated endocytosis
Homo sapiens, Harmonizome dataset GO Biological Process Annotations 2025

Any process that activates or increases the frequency, rate or extent of receptor mediated endocytosis, the uptake of external materials by cells, utilizing receptors to ensure specificity of transport. (Gene Ontology, GO_0048260)

Link: http://amigo.geneontology.org/amigo/term/GO:0048260
Set type: biological process
Association: gene-biological process associations from curated gene annotations
Measurement: association by literature curation

Genes (44):
AHI1 ANGPT1 ANXA2 APOA5 ARRB1 ARRB2 ATAD1 B2M BICD1 C3 CBL CCL19 CCL21 CD63 CLU DAB2 DGKD EGF FMR1 GH1 GREM1 HAMP HFE HIP1 HNRNPK
IL4 INSR LDLRAP1 MAGI2 NTF3 PCSK9 PICK1 PPT1 RAB21 SELE SERPINE1 SFRP4 SGIP1 TBC1D5 TF VEGFA VTN WASL WNT3A
